nuclear part (part 2 of 2)
Homo sapiens, Harmonizome dataset COMPARTMENTS Text-mining Protein Localization Evidence Scores

Any constituent part of the nucleus, a membrane-bounded organelle of eukaryotic cells in which chromosomes are housed and replicated. (Gene Ontology, GO_0044428)

Set type: cellular component
Association: protein-cellular component associations from automated text-mining of biomedical literature
Measurement: association by text-mining

Genes, continued:
GOLPH3, CLNS1A, ZBTB7B, UBR1, STK16, BNC2, ASB1, UBE2V2, SLC6A12, PHACTR3, MIR203A, SLC50A1, HOXB9, CAPN10, LHX9, PLEKHF1, FOXE3, CDC25B, NRL, UGT2B7, WNT3A, RPL23, ATP11A, ADSL, CENPH,
ATF2, EME2, TUBGCP2, KRT1, NOTO, MZF1, H3-5, SLAMF6, ALKBH3, SLC6A14, TRAV38-2DV8, MIR214, PDCL2, SECISBP2, CD2, NRIP1, PCYT1A, IPO13, FOXJ2, ST18, AURKA, SLC6A18, SUGP1, TSEN34, OSBP2,
NEUROD2, PEDS1, TCTA, PGM3, MORC4, OXA1L, RYR1, NXN, TRPV2, FGG, SHPRH, SLC6A20, MIR27B, COTL1, SLC6A17, SENP7, SIX3, IFNA7, JMJD6, BEGAIN, CYB5A, ST8SIA1, KLF9, RBMX, USP11,
MSLN, MED20, RBM39, MAGEF1, MED11, ARHGAP4, RBM27, IGLL1, SLC6A15, NLK, TNFRSF11A, CELF2, CDX4, ENC1, DIDO1, SNRK, HOXB4, NEGR1, RGS9BP, NTRK3, CRABP1, GSTK1, NSD3, FRMD6, SLC6A11,
GPBAR1, IGF2BP2, CPNE1, GJB5, TECTA, SLC6A5, SNRPG, FASTK, ETV5, SLC6A8, TRIM39-RPP21, ANXA11, GIT1, RNF40, MAP1LC3B2, CKS2, COPS9, GGNBP2, S100A12, GATA6, B3GNT3, CYCS, CHAF1A, IPO11, FZD1,
H1-10, PEDS1-UBE2V1, MESP1, PCP2, APLF, SUMF2, RPRD1B, RDH5, KIF18A, MCM3AP, RAD54L, HINT1, FGF3, OPLAH, LSS, TNKS2, SMARCD3, DVL1, NPW, LRRC8C, DRD2, FBXO11, FIP1L1, TGFBR2, AGGF1,
NUDT21, TSEN2, PDS5B, RNF220, ZNF157, UHRF2, UBE2D4, STAP2, RBP3, HNRNPLL, POU2F1, GCM1, ALOX5AP, RSF1, RNASE2, CIB1, MNS1, RAMAC, NAA50, TRIM39, MIR31, SPIB, CAND2, ADAT2, OPA3,
CENPA, ADAM28, ARGLU1, CLPP, NCBP3, NT5C, PLA2G5, MDFI, NLRP5, DNAJB12, TPH1, HCN3, CABP4, FAM20C, SIAH2, IGLV7-43, UBE2E1, JCHAIN, NXT2, CEP85, SFTPA1, ARSI, COBLL1, MAGED2, EXD2,
KPNA4, HMGXB3, PHF2, RSPO1, VEZF1, METTL13, ADNP, NUTM1, TRMT1, BAK1, TCIM, SPATA13, ZMYM4, MAD2L1, BIK, CDX1, NUDT1, EPRS1, GDF9, PLA2G4C, ARHGEF28, CTSF, CDC37, TMEM71, PSMD11,
KDM5C, MYH1, FEZ1, SUN3, ADORA2B, ATMIN, CT47A9, CRK, FOSL2, CAMK1D, SIX2, ADH1A, MAPRE2, BAG4, MMP7, BRCC3, XPO6, STAM2, DNAH14, DNAH12, STK4, PPAT, GIMAP7, ADGRA1, PHC2,
G6PC3, LATS2, NIT1, RANGRF, PLA2G6, MEA1, ANXA10, CYP19A1, NPAS2, HEBP2, TBATA, ARID4B, MAP4K5, CELA1, TLK1, MYCBP, RBMY1A1, DCLK3, GSAP, CENPL, PPP4R3B, EBP, TRAPPC10, LBP, MAL,
GFER, ZNF22, CASQ1, DNAH5, TUBG1, BMP10, NAT8, CEBPZ, RGS7BP, PSMC3IP, DERA, GABRE, CASQ2, FGF19, CKAP2L, DYNC1H1, LGALS7B, PIK3CG, GBX2, MAGEA4, S100A13, UBC, CA3, ASPH, DNAI7,
HELZ, SGK3, IL33, DEFA1B, PROCR, CHCHD7, TFAP2A, SURF4, USP9X, KMT5B, SMURF2, RTN4, LAT2, USP2, FBXO4, FUBP3, C1D, SERTAD1, SMAD5, CNOT8, HNRNPA3, HECTD3, CELF1, GAPDHS, DDX10,
TEF, SUPT16H, MATK, CTNNBIP1, LUC7L, SPCS2, LINS1, TSHZ3, CDCA3, HES4, SLC71A1, EEF2K, ZMYM3, DEFA1, CLCNKB, FBXW8, ARNT, LSG1, ZZZ3, AIFM1, HEYL, RNF43, SLC6A3, HAS1, FASTKD4,
GTF2E1, EDN3, LHX2, ASB9, PAX6, CARS1, POU3F2, NBPF8, KIF20B, PPARGC1B, TRPV4, ZNF496, NOVA1, CHRM3, RBBP9, CMC4, DNAH9, TEX10, KCNQ4, CFB, PPM1B, CITED1, EML3, APEX2, ANKK1,
AEN, PARP3, NTHL1, GCLM, SPTBN4, RIOK1, HBP1, HLA-DPA1, TEX15, TEX19, SIX1, IL31RA, SOCS4, CASP5, PDLIM2, TAGLN, RPF2, CHRNA1, KLF11, PSEN1, MTHFS, OXTR, THAP5, SLC6A19, OMD,
RASA2, AKIRIN2, SPINK2, UBE2G1, LHX3, DMRTB1, NMRAL1, TARS3, RBM42, MLXIP, ESRP1, CACTIN, DNASE2B, HAND2, VAX1, ST8SIA4, ANAPC1, KLHL12, ZNF91, PRTN3, SELENBP1, SHD, RC3H2, MTR, MAN2A2,
IPO5, NMS, CDKN1C, CYTH2, CYP1A2, ADAMTS1, GAS1, ERCC3, ERI1, S100A6, CRH, HOXD12, NPY, BAHD1, IFT122, PARVA, ARFGEF1, SMOX, PKP3, PHC3, NRDC, SNORD84, ZBTB10, RPS6KA2, DSCR8,
CIDEB, COA8, ST6GALNAC5, DYRK3, RBM20, RPL26, FOXN1, HAUS3, ZFP42, UCHL3, TJP2, FOXP2, SPAG5, ADK, OSR2, TFR2, UGT1A3, NFATC1, GPC3, SSX5, SSX3, PPFIA3, FSIP1, POMZP3, PANK2,
CSNK2B, SRR, TPO, IRAG2, TSC22D4, HSPB1, B3GNT8, MSC, TFF3, TK1, SCYL2, KLHL3, FOXH1, MAP2K5, FSCN1, TOLLIP, SPRTN, AKR1C4, TMEM225, MIIP, NSL1, SH3PXD2B, SCAP, PPP6C, PPP3CC,
UBLCP1, ANGPT1, CNEP1R1, UBIAD1, WDR11, ZC3H18, NKRF, POM121L7P, TGIF1, FOXJ3, MOCS2, SPATC1, EIF3K, GABRB2, PPP4R2, SLITRK1, PSMD6, PATE1, GALK1, CALML5, PPP2CB, CYP26B1, SLAMF1, CAV2, ARID3C,
SIX6, GLUD1, UHRF1, PCBP3, SFRP1, ARPC5L, TRIM69, HOXD11, FMR1, KPNA7, HOXC10, CTNNB1, ST6GALNAC2, MED4, UGT1A7, SMYD3, WDR45, SLC6A6, LXN, EPHA6, UGT1A10, CYSLTR2, UGT1A4, SHBG, HMX2,
HSPA1L, HLF, UGT1A8, UGT1A5, PRMT8, UGT2B28, HIVEP1, SCYL1, DLX1, NYX, GABRA1, TMEM38A, VPS53, CPB1, TRIT1, TRPM3, LARGE2, MC5R, CD8A, ZNF335, SREK1IP1, GNB5, ATL3, CA2, ELF3,
TDRD3, TBC1D24, INPPL1, UGT1A9, PAX3, RAVER2, MIR3187, PPFIA1, ALPI, THOP1, AHNAK, PPP3CB, CAMP, RARRES2, NTS, COX6A2, ATAD3C, TMEM140, PKN1, CLTA, KCNG1, HTATIP2, ZBED1, NKAP, ATP23,
WNK4, DGKA, MAD1L1, WRNIP1, MME, SORBS1, LRRC59, KLHL27, ADAMTS2, SIK1, DAND5, TUBA1B, WIZ, PLOD1, SGK2, TNP1, VMP1, NARS1, TXNDC12, PPP3CA, FGB, LCT, UNC5A, MSI1, NKX2-2,
REG4, ELOVL4, TRPM8, UPF3A, CENPQ, CYP1B1, CBR4, GHRH, RCN1, TPGS2, XAGE1B, MTAP, ANKRD2, STAM, BTN1A1, GMCL1, TSPO2, FYTTD1, PPP2R3B, MASTL, IFNA10, H1-5, ADAM23, OSGIN2, CABP1,
ZC3H14, LEFTY2, ZBTB17, NUP42, INSL4, SRPX2, ACR, SOX6, PHYH, ARSH, RASGRF1, B3GAT2, LPO, TMPRSS15, ERAP1, HPSE, EHMT1, UBE3C, RBP2, NKX6-1, DYRK4, TARBP1, PHLPP1, SRL, ERG,
GRWD1, FOXA2, QSOX2, RPAP3, TBC1D1, PCBP4, PPP1R1B, NFE2, KIF17, SND1, SMAD9, AMT, ELP2, NSMCE3, OGN, C2CD4A, RAP2B, AVPR1A, LMX1B, PNP, ST8SIA6, TPP1, AGFG2, STK35, HOXB1,
STYK1, CACYBP, DPYSL3, SOX4, OFD1, SAR1A, USP13, UROD, UBASH3B, MAPK7, ZP2, GLYAT, SENP2, YIPF4, ZP3, CDKN2B, SSNA1, PRKD3, TRDN, FGA, TSC22D1, C2CD4B, DSCC1, ARMCX1, HEPACAM,
PRIMA1, DUS2, TAPBPL, AIP, TAF6L, CYP4X1, PRPF39, CERKL, SPRY1, ODF2, GATA1, XPO7, PIGM, HNRNPR, PAX9, GP6, PASK, F10, CFH, SOHLH2, NPM3, CNR2, POLR2J, RGS12, PORCN,
PGD, RNF144A, CENPN, OXT, RHEBL1, SKOR1, DTX2, COPZ1, NLRP3, TFPI, AKIP1, ADAD1, BTNL9, TSNAX, HP, CBR3, TPD52L2, RPL39, KSR1, MFRP, ZFP1, ACAP1, SPACA1, DCAF12, GML,
NKX2-5, PLCZ1, GTF3C5, APLP1, ANKRD12, RPL31, SOCS5, PF4, YBX2, SERPINB2, MYSM1, STK39, CHM, CRABP2, SMUG1, RPS10, ANKRD11, MOAP1, SLC2A4, KDM4A, EMC7, BIRC6, GRHL3, SPEG, MPEG1,
SHB, CCDC26, HPR, TRAPPC2, BRSK2, LMBRD1, MAK, TTC1, LARS1, WNT1, RICTOR, HLA-DMA, PPP2R5E, USP9Y, PAXIP1, MTRR, CAMK2A, SLC37A2, CRLF1, MUSTN1, SOHLH1, CNTLN, PIP4K2A, MEIG1, WEE2,
MAP3K4, APOBEC1, SPRR2A, POLR2C, MSTN, SYDE1, CA1, MGAT4C, PRKAA2, GSTM2, NOL3, PTF1A, KCNK6, DHRS2, CACNA1F, RPN2, PGM1, HMG20B, RHOA, IVL, GNL1, FZD3, JPT2, DAPK3, TMEM33,
DLG3, TBX5, CD207, UGCG, PADI3, DLGAP5, ADH4, GTPBP4, ST13, HCLS1, MON1A, ATF7IP, TRDMT1, SLCO4C1, CBFB, MLYCD, A1CF, EIF4H, SLC29A2, CERT1, CLIC1, DARS2, APC, ZMIZ1, SOX13,
EPGN, ZC3H13, DPY19L2, WDR18, FOXC2, MIDN, TSPAN10, FGF10, TUBGCP3, FAS, GSK3A, GHRHR, STARD7, IGFALS, PGLYRP1, OIT3, TAF1A, GNL2, H1-0, FRG2B, FRG2, INVS, NOL8, PHLDB1, WAS,
SLC4A1AP, KARS1, BPI, KLK15, SLC45A3, RPS19BP1, NUDT16, SSX4, SSX4B, ECEL1, MYL4, IRAK3, RSL1D1, AIMP1, CYP7A1, PODN, MT2A, NHLH2, GNA13, HOXC13, KCNH2, IARS1, MOB4, DBNL, ESF1,
ILKAP, DTNBP1, CCKBR, POR, ELK4, SUV39H2, ZNF699, CRTC2, ADH1B, MARK2, RNF123, UROS, MARK4, ELMO1, EIF1, MPHOSPH6, SIGMAR1, DDX50, TRMT10A, AURKAIP1, HLCS, RAC2, ADGRG2, SCN5A, MIP,
FEM1B, MN1, CDH3, BGN, YARS1, LGALS2, LYAR, CREB3, KLHL20, ERCC6L, MPND, GNAL, ZNF692, ELF1, GGA1, SEC62, NOX4, FAT3, XCR1, CCNE2, PPARD, MSMB, KCNQ1, PARD3B, ARID3B,
NALF2, GPR107, PSME4, CNOT1, IFNGR1, GNAS, NFYC, PRKCD, TNR, DYRK2, SCMH1, TRIM16, RASD1, ABCF2, TTN, CER1, RER1, DND1, GRPR, RGS13, LRP6, CYP17A1, SPG7, ZNF256, RANBP17,
SPCS3, DNASE1L3, FXR1, ELANE, CLPS, RARB, IQCH, FBXL3, MIF4GD, NOTUM, HARS1, CYP2C19, SIPA1, PEPD, LRPPRC, ALAD, HOXD10, VPS4B, MRTFA, GFM2, THAP12, STS, GDF15, ARMC3, SPTB,
PSG3, NUB1, POU2F3, PTP4A3, IARS2, ABCA13, GLS, CCL28, PLS3, H1-8, CELF3, TBXA2R, GTF3A, RLBP1, ZNF451, TRIM14, ZNF200, CARD11, TESMIN, WASH7P, AZI2, SSR4, KHDRBS3, WASH6P, HHAT,
DYRK1B, WASHC1, SCML1, IFI27, IL22, CEP83, CCDC27, GHRL, RNF6, IL17RC, RTCB, IGHMBP2, PAK1IP1, GALNT6, ICMT, NAT2, CALD1, TGFB1I1, LUZP6, PLXNA1, ACKR5, ERBB3, STT3A, CLGN, GP1BA,
TICAM1, PBX3, WWP2, RAPGEF3, AGPS, UGT1A1, STRN, PUM3, MGAT3, NR1D1, XPR1, LTK, PTGDR, TIMM50, COPS8, TSPAN6, MGAT5, ZBTB42, CYSLTR1, ZNF484, DNAH3, RAB25, MUC6, GTSE1, RND1,
EMC2, PPWD1, RNF10, HPRT1, TRERF1, CAMK2B, ALDH1A2, REXO1L1P, OTX2, CSH1, VIL1, SEMA3G, AHI1, CEMIP, MAT2A, PIN4, MADCAM1, SNX33, RBAK, TASP1, MAP3K6, CEACAM6, CLK4, SRRM4, TACC3,
MKLN1, TMEM102, TST, POU6F2, TLR10, SP7, ATE1, WIF1, HMBS, TCF7L2, TIPARP, SERPINA2, LBX2, FEZF1, RPL23A, DHDH, POMP, BAG6, ZBTB34, NINL, DAZ2, ABCC3, CCL15, DCAF11, SHMT2,
DAZ1, ASXL3, EPC1, DHX35, CYTH1, CTNND1, MAGEA1, EPX, ALKBH2, RPL32, NIF3L1, PTP4A1, CDKN2D, CYP21A2, KCTD6, CENPW, LSM14A, RARG, AP3B1, ASXL2, PIM1, B4GALNT2, SCN10A, ZNF274, TLE3,
HDLBP, SMARCAD1, MLF2, LHX6, NUDT4, LDHA, CCN1, TUBA1C, YWHAG, THRSP, RARS2, GRIK5, CREB3L4, TAC4, CABP5, TLX3, GLI3, CRB2, LRRC4C, CST2, HNRNPH3, CASZ1, AQP5, MAPK13, PGS1,
TREM1, DNAJB11, DDX3Y, SOX3, SEMA4A, HCAR2, AGTRAP, NPHP3, TXLNG, MRPL49, MAPK12, PPL, MYRF, GATA5, NR4A3, MAGED1, FOXL2, PARP4, AGT, CHN2, NEB, GRIA1, FEZF2, TGIF2LY, NAA30,
UQCC1, APOD, MIR25, TPI1, DPH3, HES7, PRDM1, NCR2, IL2RG, CLNK, EPM2A, UBB, SKAP1, MIR211, MAST4, MIR145, SUGP2, CHD1L, BMP2, DTX1, DCN, IMPACT, ECT2, OMG, PSMD5,
DCTD, IGF1R, ZNF14, CA6, KLK2, TNFRSF4, ACACA, AFG2A, STOML2, CMA1, CTDSPL, RHOBTB2, CHMP7, TRPC7, HOXA11, U2AF1L4, EPN1, NANP, FZD4, IGHV4-39, PNKP, EIF4A2, EIF4A1, GABRA5, CXCR6,
MAP4K1, MIR10B, STK17B, WNT5B, TET3, SMAD1, ZW10, ZNF467, RIPPLY3, CENPU, GCLC, FBXL14, INPP5D, STK17A, NEK2, OLIG2, FLNB, TLK2, FOSB, ZNF652, TNFAIP2, EGR3, RNF113A, GAPT, LINGO1,
HMX1, CDS2, SNRPD3, HMOX1, ZC3HAV1, CELA3B, BMP2K, GRIA2, LYL1, GCOM1, FAM107A, SAV1, TRUB1, CYP26C1, PDCL, STAMBP, PLAUR, OGA, GAB1, FMOD, USP12, CSN2, KRTCAP2, NRBP1, CCL8,
PTDSS1, PAOX, UBXN1, CSF3, GRIN1, HOXB13, EXOG, PI4K2A, TCF4, DNAJC16, MRPL58, MEMO1, P2RX7, ADAM12, EIF3E, CIRSR, WNT7A, PSMD7, MBD5, CSRP3, DDRGK1, CAPS, SHF, ROM1, BCAR3,
PLPPR4, NEK9, MEOX2, MIF, SEMA7A, IRAG1, RTTN, EIF3H, MELK, PTPRG, CSGALNACT1, PDCD4, ARRB2, HBS1L, HOXD8, PIK3R1, HOXC6, CXCL11, USF2, SYNM, BEST1, NEUROD1, PSD, ZAN, SUCLG2,
PCCB, SNRNP40, ECE1, TBL1X, CCL22, MYBPC1, PPT2, TFEC, WWP1, FBXW4, PRKCZ, AKAP13, PID1, CTNNAL1, CYP2C9, CLEC1B, PCDHGA10, BCAS3, OSR1, PDE3B, ADORA2A, CACNA1S, SCN11A, MOG, KTI12,
SERPINF2, EMX2, PER3, CTTNBP2, SLCO2A1, TES, GIN1, MAPKAPK2, HOXA4, HSD17B10, SDF4, GPS1, WNT11, PITPNB, DCLRE1C, HIF3A, CARD10, SYF2, MAN1A2, ERMARD, RBCK1, PITPNA, DUSP5, KDELR1, GAB2,
ABCA1, TESC, SRFBP1, PDE4B, PRKAA1, IVNS1ABP, ATAD3A, KISS1, CRYZ, CLK2, SESN1, CD109, ROGDI, CXCL5, TRIM72, MRPL13, MEGF6, ENTPD4, DTNA, CACNA1H, HSP90AB1, PARP2, SDCBP2, EPHA4, RGS3,
CLCN2, NUDT3, OPCML, SPRY2, SNRPB2, CFDP1, DUSP1, RGL2, MYH10, TMEM53, TBX1, RXFP1, CDKN2C, KDSR, ST3GAL4, TP73, CHMP4B, FAM170A, HSD3B1, FYB1, SPANXB1, SNORD52, MAN2A1, CCN3, HYLS1,
IP6K1, PRNT, CARD9, ZDHHC23, HSPA14, RPL12, NRXN2, RABEP1, GTF2IRD2, SPAG16, TSKU, SIL1, ZNRF3, VPS37B, PSMD2, RPS20, CRYAB, FMN1, NOXA1, TMEM209, IRAK2, RYR2, ESRRA, LARGE1, FBXL5,
ATP8A1, ST6GALNAC1, CENPT, BRD8, ANXA6, TBL1Y, PRDM2, RNF34, LEFTY1, IRS4, GTPBP10, SLC37A4, MYF6, ERC2, EEF1D, CHST14, SLC35A2, RERE, SERPINB8, FBLIM1, SSR2, UBA7, CMAS, MTHFR, CDC14B,
TOR1B, CD48, ITGA3, ADAM8, ROBO3, GCN1, PLAGL2, CPVL, PPP1R8, IL16, TERB1, EFNB2, GNB1, TEC, FBXL20, EN2, TNFRSF9, ABCF1, FPGS, IPPK, GLRA1, MLX, ETFA, SPSB1, GNS,
VPS25, HOXA1, CDK14, OAZ3, BCAM, CHMP4A, ATL1, IRAK1, SOX10, PRKCA, EML4, OPRM1, ASZ1, BLMH, PRDX4, HOXC8, NOXO1, TRADD, FXYD7, AFDN, LST1, SYTL1, TRIM32, FMO4, RPP25,
AADACL3, QARS, AKAP17A, CNOT2, SCAF11, AXIN2, CLCF1, MCL1, CD63, HJV, FLAD1, RAB28, IGLV3-9, NSG2, IGHV5-51, HSPA9, MCRIP2, MON2, ARRB1, CNTN3, KIT, MAN1A1, EFNA2, CST4, FBXO8,
SRP19, NUCKS1, TMC6, NTRK2, CTSV, ARL2, GADD45B, PLP1, C5, NTM, LAS1L, ATF1, CHUK, TPD52L1, ZCCHC9, SMYD2, TRPM7, MMP19, TACSTD2, ZNF24, RSU1, GGA3, AURKC, PDZK1IP1, CSK,
AKR1B1, FZD5, POLR1C, OLFM4, CP, FLNC, CCR1, RASL11A, ARHGEF11, OAS2, NOL11, INSIG2, C6orf89, FBXO32, ADGRB1, FGF4, PTK2, EIF3M, ACO2, NCF2, CXCR1, VPS28, CHRM2, M6PR, ANXA7,
ZCCHC8, SCRG1, TOM1L2, AKAP10, POP5, ASCL2, RAD9B, NUMB, SEC31B, MAP2K7, HTR1A, SLC2A10, VANGL2, PDIK1L, FHOD1, CHTOP, DDX18, CD82, B4GALNT1, BCAN, USP33, NUMBL, RPS6KA1, ODF1, SULT2B1,
WDFY1, PTPRT, MMP20, GAL, ATF4, PTPN21, DCPS, CTNNA1, CHODL, BIN3, BTRC, RAD23A, NLGN1, NCAPD3, CHRNB1, RBM19, NCAN, ATP1B1, RTP1, RAB9A, IGHV1-2, CDYL, RFX1, SECISBP2L, NOL12,
CTIF, TRAF2, GGN, DKK2, ZFHX3, PWP2, PLIN4, POU3F3, PIK3R2, HDAC8, FMO5, CPM, LAP3, MASP2, FXR2, MDFIC, WDR36, NFATC4, SIGLEC10, PBX2, OR6C3, THAP1, RPS28, CCT4, TMPRSS2,
CYB5R3, SRP54, FMO2, KREMEN1, NOX1, RPP30, HOXA10, DVL2, TMCO1, B3GALNT1, UHMK1, PRKACB, MAD2L1P1, EPAS1, STXBP3, RNF180, CCL18, BPNT1, NCR3, SCARF2, STIL, SOD1, CA10, PTPRK, SCN2A,
KIF2C, SNX9, ADGRE5, NAPSA, IL4I1, RPS13, MGST1, RASL11B, CAPN5, NOB1, POLDIP3, HMOX2, HCCAT5, IRS2, POLR1E, RPL13A, CDH16, PDPN, GPRC5A, CYP27B1, CREBZF, AMIGO2, OPA1, BOC, ERCC6,
LIN28B, MYO5A, ZFP82, TSPY1, ALDH2, MGP, CNTN1, NFKB2, ZMYM2, NSA2, TMCC1, MCF2, PNPLA3, RAB3B, PDP1, PRSS1, DCAF17, GET4, AADAT, ADAM17, CCNG1, DYNC1I2, ROBO2, PCDH11Y, PTPRZ1,
HACL1, USF1, DGKQ, TPPP, LBX1, DUSP4, GAA, LAX1, ARAF, SPATS2L, BNC1, ANGPTL7, AMBN, SH2D1A, KIF5C, DYSF, LRRC7, RNF139, POLR2H, OR10K1, PCDH11X, TENM1, PRKCE, AGPAT5, SEC61A1,
NAV3, SLC19A3, A1BG, CEACAM8, ATRAID, MGST2, PGC, SLC36A4, CDR1, HOXA13, AARS1, EHF, GYS2, POC1A, CTSZ, GCAT, ULBP1, ACOT13, RBPMS, RBM7, DRD4, HTR2C, CYP3A4, TGFBR3, RAP1GAP,
SGCA, KIF13A, SLTM, DISC1, ROBO1, ENSA, COPG1, RACGAP1, PIGC, TPP2, KIR2DS4, PXDN, LRRK2, PTGR2, CSN3, OTOF, KLKB1, TXNRD1, LMO1, DDN, CELF4, LTB4R, ITGB4, SNCB, MIR100,
CNTN5, TSPY3, CLEC4C, TSPY10, WNT8B, MYO16, MKNK1, AQP7, TAF5, PCSK7, ITIH3, CMAHP, IPO4, TLR5, ACAP3, SGK1, RPL10, GIPR, ABRA, NAT1, INHA, HSPB7, CLIP1, RAB3IP, ENAM,
SH3BP4, EID2B, DHRS9, TBX6, CTSE, UTP14A, HOXD13, THRA, IRF5, CLEC4A, KLK4, SNCG, PIR, PSME2, FSCN3, FTSJ3, PRDM16, CSH2, GALNT2, SLC3A1, ASPM, FAXDC2, HMG20A, DTNB, NAIP,
MARS2, LGR4, UXT, APCS, PLPP6, RBMXL1, IL32, GRB7, JMY, YPEL1, ELP1, KRTAP1-3, CSNK2A2, OPTC, SURF1, P4HTM, TOR1AIP2, ZNF444, DNAAF10, HOXB8, FGFR3, RIMS3, ZMAT3, GOPC, DCP2,
SERPINA5, SYNE2, AQP4, MGST3, SLC1A3, FSCN2, SIKE1, NKX3-1, PLLP, LGR5, PHF23, LPA, PCNP, PRMT3, HELLS, XPNPEP1, CYP4F2, AQP1, DPYSL4, DNAJA2, FOXI1, SNORA25, TIMP1, PSMC2, CALB1,
KCNN3, TUBB1, CCN2, H3C2, H3C7, H3C8, H3C4, H3C12, H3C11, STIP1, MLC1, RAB23, SYNJ2, FHL2, ANOS1, CD248, CDCA2, ALG12, APOA4, DDX12P, GSTP1, CLCA4, INSIG1, GSTM4, CAPRIN1,
SAA1, CLPB, SLC25A3, RHOQ, SCNN1B, GHDC, CD8B, ADARB1, SOX11, CAPN6, GPC2, REEP4, UFD1, TRIM66, DYNLL1, TCIRG1, TIMD4, STMN2, GNAT1, IL1RN, MUL1, NPEPPS, SLC10A3, OSBPL7, SMTNL1,
ENO1, AKAP5, RPS25, SYCN, TNFAIP3, PEX2, EDC3, RAB3IL1, RPL22L1, GPX5, PSPH, KRT19, HSD17B6, DDX53, DEDD2, TFEB, BORA, PANX1, PKIA, POLR3G, CRYGS, SLC29A1, RRP1, GRIA4, XPO4,
UBXN4, PEX1, PRDX5, DGKZ, CYLD, ST6GAL1, SLC25A20, DLX5, AK5, POLR1D, WNK1, PSMC5, HPSE2, HABP4, AGPAT4, MAP2K4, OCM, CLCA2, PFDN1, ADRA1D, RRAGA, EAF1, CKAP4, PVALB, HUWE1,
RFXANK, TACR2, PCDH15, KLF5, APOA5, PTGER4, MACF1, VPREB1, PLIN2, KRTAP1-1, CTSC, NFATC2, TAX1BP3, HCRTR2, PTAFR, HAVCR1, ITGAL, CDK5RAP3, RND2, SOX5, AGAP2, TAMALIN, SMS, ATP6V0A2, SLC19A1,
APOLD1, CCK, GMDS, LOXL1, SLPI, CCDC88A, SSR3, GALM, MRPL3, ABCA7, PPP2R5C, S100A9, E4F1, EPHX2, NOS1, TALDO1, CCIN, PREP, TCAP, CLU, DST, NR1H4, ANKRD28, CYP2A6, MMS19,
VPS18, OCM2, VCY, KPTN, VCY1B, CAMK4, PKP1, ATP5F1C, ZNF148, CLCA1, CFL1, AKR7A2, DYNLT3, FXN, CYTL1, SRGN, NR4A1, DDOST, RAB2B, SYN3, NET1, DUSP23, BCAR1, HOXB2, YPEL5,
PTPN13, RGS4, SLC38A2, NUSAP1, MYADM, HPX, ATP2C1, UAP1, SRP68, CGB5, CGB7, LPAR4, GRB14, HADHB, RHO, PARD6A, LY6E, MPHOSPH9, PTPN3, KAZN, AKT2, PHRF1, RPTOR, PEG10, IPO8,
HBEGF, FRA10AC1, TNFRSF13B, BTG2, P2RX5, TOB1, RPN1, CRYBA1, RPP40, TWIST2, AKR1C2, CRTAP, MOGS, CPB2, ETS2, GRSF1, BEX1, ZNF185, UACA, CADM1, CGB3, FARS2, TSHB, RPL10A, SLURP1,
AK1, ACTN4, CGB8, CCT6A, IL5, FGFBP1, FMO1, CDV3, BEX2, SPANXA1, SPANXA2, GRK2, NLRP12, FLII, GCFC2, ASCL1, PDIA2, RGS6, MICB, PLD4, SPAG7, GATA4, PROP1, RP2, FGF21,
TSC1, ANGPTL4, STOM, ANXA9, FOXQ1, MS4A3, ANP32A, APBB1IP, GRM5, P3H1, AHSA1, CPA1, MTSS1, NQO1, APOE, PSMC1, DUOXA1, UGT1A6, ARHGEF7, RPL6, FARSB, SRSF7, ACLY, CCL25, EIF3F,
NCAPH2, MDM4, NOD1, FCGR2A, TMEM254, EEPD1, KBTBD12, GTF2IRD1, DGAT1, CIAPIN1, CRMP1, LNP1, MKKS, DHCR24, SMAD7, MPL, DAD1, LINC00207, ALAS1, BLZF1, CLN3, EIF4B, STAT6, KIN, HLA-G,
CDCA4, ARG2, LPL, IER3, NR1I3, ZNF10, NDRG1, CNP, FGF8, H3C6, CETP, PRG1, SDC2, TAFAZZIN, H3C3, H3C10, IGHV3-9, YKT6, IFI30, SPARC, CHIT1, GYS1, CIDEC, STAG2, RAB10,
MAP9, KLF2, RPH3A, NOTCH2NLA, CLDN18, KRT15, SERPING1, IRF8, SCN8A, CCL21, C11orf58, OR4F29, SLC19A2, AVP, SIVA1, OSTC, SIX4, F3, MARCO, FXYD3, MYOCD, GHR, PRKAR1A, BLOC1S2, RPL41,
DDX3X, CYP2D7, CCL19, KIF3C, SEPTIN5, MAP4K4, CR2, EDNRB, MIR221, NOTCH2, FST, XRN1, FKRP, PAFAH1B1, PRRC2A, NFYB, SOD3, TNFRSF25, ZFX, REXO2, ANXA4, NUBPL, TNFRSF8, TYRP1, GNRHR,
STMN1, NEK11, SEC24C, CRIP3, HAMP, TENM2, DNAJC5, FGR, BIN1, TBCD, RNASE3, RRAGB, SMC4, ESPN, CHGB, DSP, GJA1, GPR135, CLINT1, HSD11B1, MGMT, KCNJ1, ALKBH8, CYP2D6, NTN1,
DHRS3, CYP26A1, FABP9, FFAR2, INSL3, STX3, CCNG2, CHRM4, KCNJ3, BAIAP2, HGS, RPS7, DDC, SELENOH, MAP4K2, SH3GL1, CD1E, TRAF5, PPP2R2A, STAT4, PBK, VCX, ATG10, VCX2, VCX3B,
HSPA6, SRD5A1, HIRA, SPTA1, PDGFA, NRP1, APRT, DOCK2, MAPRE1, PERP, CA13, SFN, STAT5B, KLF15, HCN1, HEXB, LAMA2, GCNT2, H3C1, HK1, UBP1, RPL39L, ADRB1, COL6A1, EIF4E2,
STK3, VCX3A, SRP72, LYPLA1, PTPRD, RGMB, BCL2A1, CD58
